Organism: Homo sapiens
Source: Rat Genome Database disease ontology annotations
Evidence codes: IAGP association of genotype and phenotype; ISO sequence orthology

Genes annotated directly (6):
- HAMP (hepcidin antimicrobial peptide): ISO PMID:25580431
- HLA-DQB1 (major histocompatibility complex, class II, DQ beta 1): susceptibility, IAGP PMID:18689790
- HLA-DRB1 (major histocompatibility complex, class II, DR beta 1): susceptibility, IAGP PMID:18689790
- IKZF1 (IKAROS family zinc finger 1): IAGP from ClinVar PMID:28492532
- PCNT (pericentrin): IAGP from ClinVar
- RPL11 (ribosomal protein L11): IAGP from ClinVar PMID:19061985; IAGP from ClinVar PMID:19191325

Further genes annotated to more specific terms (36):
- RPS28 (ribosomal protein S28)
- KLF1 (KLF transcription factor 1)
- ZNF699 (zinc finger protein 699)
- FLVCR1 (FLVCR choline and heme transporter 1)
- TSR2 (TSR2 ribosome maturation factor)
- RPS24 (ribosomal protein S24)
- RPL19 (ribosomal protein L19)
- RPS27 (ribosomal protein S27)
- RPL35 (ribosomal protein L35)
- RPSA (ribosomal protein SA)
- RPL35A (ribosomal protein L35a)
- RPL9 (ribosomal protein L9)
- RPS7 (ribosomal protein S7)
- RPL18 (ribosomal protein L18)
- PHLDB1 (pleckstrin homology like domain family B member 1)
- ZNF780B (zinc finger protein 780B)
- RPS10 (ribosomal protein S10)
- RPS17 (ribosomal protein S17)
- RPS20 (ribosomal protein S20)
- RPS29 (ribosomal protein S29)
- DYRK1B (dual specificity tyrosine phosphorylation regulated kinase 1B)
- RPS15A (ribosomal protein S15a)
- DIPK1A (divergent protein kinase domain 1A)
- GH1 (growth hormone 1)
- GATA1 (GATA binding protein 1)
- ADA2 (adenosine deaminase 2)
- RPL5 (ribosomal protein L5)
- RPL31 (ribosomal protein L31)
- RPS26 (ribosomal protein S26)
- RPL15 (ribosomal protein L15)
- HEATR3 (HEAT repeat containing 3)
- RPS19 (ribosomal protein S19)
- RPL27 (ribosomal protein L27)
- RPL26 (ribosomal protein L26)
- RPL4 (ribosomal protein L4)
- EPO (erythropoietin)

Disease: pure red-cell aplasia
A congenital hypoplastic anemia that is characterized by a normocytic normochromic anemia with severe reticulocytopenia and marked reduction or absence of erythroid precursors from the bone marrow.
Identifier: DOID:1340
Synonyms: erythrocyte aplasia; erythrocyte aplasias; primary red cell aplasia; red cell hypoplasia
Parent terms: is a congenital hypoplastic anemia
Child terms with annotated genes: Diamond-Blackfan anemia (38)
